autosomal dominant adult-onset proximal spinal muscular atrophy
Caenorhabditis elegans, Alliance of Genome Resources disease annotations

A spinal muscular atrophy characterized by adult-onset of slowly progressive, proximal muscular weakness with fasciculations and absent/hypoactive deep tendon reflexes, without bulbar or pyramidal involvement that has material basis in heterozygous mutation in VAPB on 20q13.

Identifier: DOID:0111194
Synonyms: autosomal dominant adult-onset proximal SMA; autosomal dominant late-onset spinal muscular atrophy, Finkel type; Finkel disease; Finkel Late-Adult Type SMA; SMAFK; SPINAL MUSCULAR ATROPHY, LATE-ONSET, FINKEL TYPE
Parent terms: is a spinal muscular atrophy
Evidence codes: IEA electronic annotation

Associated genes (3):
- ZC196.2 (Major sperm protein): implicated via orthology, IEA based on VAPB (Hsa)
- F42G2.5 (Major sperm protein): implicated via orthology, IEA based on VAPB (Hsa), Vap33 (Dme)
- vpr-1 (Major sperm protein): implicated via orthology, IEA based on VAPB (Hsa), Vap33 (Dme)
